Gene list: regulation of cellular protein metabolic process (GO:0032268)
Species: Drosophila melanogaster
Database: FlyEnrichr library GO Biological Process 2018
Set type: genes annotated to a Gene Ontology biological process

Genes (18):
brat mtTFB1 okr glo sud1 peng mus301 spn-B msi eIF2A bcd Cyfip CG10947 EndoU bol eIF4G1 Fmr1 vas
